positive regulation of receptor signaling pathway via STAT
Dictyostelium discoideum, Gene Ontology annotations

Any process that activates or increases the frequency, rate or extent of receptor signaling pathway via STAT.

Identifier: GO:1904894
Synonyms: positive regulation of kinase activated-STAT cascade; positive regulation of kinase-STAT cascade; positive regulation of STAT signalling pathway; up regulation of kinase activated-STAT cascade; up regulation of kinase-STAT cascade; up regulation of STAT cascade
Parent terms: is a positive regulation of signal transduction; is a regulation of receptor signaling pathway via STAT
Regulates: positively regulates cell surface receptor signaling pathway via STAT
Aspect: biological process
Evidence codes: IGI genetic interaction; IMP mutant phenotype

Genes annotated directly (3):
- pyk3 (DPYK family protein kinase): involved in, IMP (part of response to sorbitol) PMID:24587195; IGI with splB (part of hyperosmotic response) PMID:25143406
- splB (protein kinase, TKL group): acts upstream of or within, IGI with pyk3 (part of hyperosmotic response) PMID:25143406
- phg2 (ARK family protein kinase): involved in, IMP (part of response to sorbitol) PMID:24587195
